Organism: Rattus norvegicus
Source: miEAA, GO Annotations indirect mature

microRNAs (3):
rno-miR-292-5p, rno-miR-30e-5p, rno-miR-30a-5p

microRNA set: syntaxin-3 binding (GO:0030348)
